Organism: Mus musculus
Source: MSigDB 2026.2.Mm, Mammalian Phenotype Ontology

Members (11):
Adora2a, Cacna1b, Drd2, Gm41261, Htr6, Npy1r, Prkcg, Slc29a1, Taok2, Taok3, Trpv1

Gene set: MP_IMPAIRED_BEHAVIORAL_RESPONSE_TO_ALCOHOL
decreased sensitivity to alcohol resulting in a behavioral response, such as induced hyperactivity or stereotypic behavior, or increased dosage threshold for the appearance of the behavioral response
Exact source: MP:0009755
